# regulation of response to interferon-gamma

Organism: Homo sapiens
Source: miEAA, miRPathDB GO Biological process mature

microRNAs (4):
hsa-miR-503-3p, hsa-miR-203a-3p, hsa-miR-15b-5p, hsa-miR-155-5p
